# MAPK15 (mitogen-activated protein kinase 15)

Organism: Homo sapiens
Source: KEA3, PhosphoNetworks.rawKSI library
Content: substrates found on protein microarrays (PhosphoNetworks)

Substrates (86):
- RPS6KA2 (ribosomal protein S6 kinase A2)
- WWP1 (WW domain containing E3 ubiquitin protein ligase 1)
- NUP107 (nucleoporin 107)
- DSE (dermatan sulfate epimerase)
- PHKG2 (phosphorylase kinase catalytic subunit gamma 2)
- SNUPN (snurportin 1)
- PAGE4 (PAGE family member 4)
- FGR (FGR proto-oncogene, Src family tyrosine kinase)
- EP400 (E1A binding protein p400)
- GTF2E1 (general transcription factor IIE subunit 1)
- BCL3 (BCL3 transcription coactivator)
- MT-CO1 (mitochondrially encoded cytochrome c oxidase I)
- MTA1 (metastasis associated 1)
- NOC2L (NOC2 like nucleolar associated transcriptional repressor)
- ZHX1 (zinc fingers and homeoboxes 1)
- CNOT6 (CCR4-NOT transcription complex subunit 6)
- RBM17 (RNA binding motif protein 17)
- ZNF655 (zinc finger protein 655)
- SARS1 (seryl-tRNA synthetase 1)
- MAPK7 (mitogen-activated protein kinase 7)
- RBPMS (RNA binding protein, mRNA processing factor)
- VAMP3 (vesicle associated membrane protein 3)
- SMARCC2 (SWI/SNF related BAF chromatin remodeling complex subunit C2)
- RELL2 (RELT like 2)
- GNA12 (G protein subunit alpha 12)
- LYAR (Ly1 antibody reactive)
- SSBP3 (single stranded DNA binding protein 3)
- PRPF8 (pre-mRNA processing factor 8)
- ZCCHC8 (zinc finger CCHC-type containing 8)
- COPS6 (COP9 signalosome subunit 6)
- MYRF (myelin regulatory factor)
- PTCD1 (pentatricopeptide repeat domain 1)
- ZYX (zyxin)
- PPP1R13L (protein phosphatase 1 regulatory subunit 13 like)
- MBNL3 (muscleblind like splicing regulator 3)
- NOL7 (nucleolar protein 7)
- MDM4 (MDM4 regulator of p53)
- SET (SET nuclear proto-oncogene)
- MDFI (MyoD family inhibitor)
- GPBP1L1 (GC-rich promoter binding protein 1 like 1)
- FOXP3 (forkhead box P3)
- ZSCAN20 (zinc finger and SCAN domain containing 20)
- OLIG3 (oligodendrocyte transcription factor 3)
- CD99L2 (CD99 molecule like 2)
- ETV7 (ETS variant transcription factor 7)
- ZDHHC11 (zDHHC palmitoyltransferase 11)
- TRIM16 (tripartite motif containing 16)
- CNOT8 (CCR4-NOT transcription complex subunit 8)
- SSBP4 (single stranded DNA binding protein 4)
- NFYB (nuclear transcription factor Y subunit beta)
- CBL (Cbl proto-oncogene)
- TERF2IP (TERF2 interacting protein)
- ARHGAP20 (Rho GTPase activating protein 20)
- CRY1 (cryptochrome circadian regulator 1)
- MXD1 (MAX dimerization protein 1)
- LIG1 (DNA ligase 1)
- PRNP (prion protein (Kanno blood group))
- PDS5A (PDS5 cohesin associated factor A)
- CNOT10 (CCR4-NOT transcription complex subunit 10)
- MATR3 (matrin 3)
- CSRP3 (cysteine and glycine rich protein 3)
- OTUD7B (OTU deubiquitinase 7B)
- DPPA2 (developmental pluripotency associated 2)
- ZRANB2 (zinc finger RANBP2-type containing 2)
- ETS1 (ETS proto-oncogene 1, transcription factor)
- FOXN3 (forkhead box N3)
- CSNK1G2 (casein kinase 1 gamma 2)
- RET (ret proto-oncogene)
- TERF1 (telomeric repeat binding factor 1)
- CHGB (chromogranin B)
- LAS1L (LAS1 like ribosome biogenesis factor)
- EIF4B (eukaryotic translation initiation factor 4B)
- MLX (MAX dimerization protein MLX)
- CAMKK1 (calcium/calmodulin dependent protein kinase kinase 1)
- NFATC4 (nuclear factor of activated T cells 4)
- RAD51 (RAD51 recombinase)
- POGK (pogo transposable element derived with KRAB domain)
- TOX (thymocyte selection associated high mobility group box)
- UHMK1 (U2AF homology motif kinase 1)
- MAGEA9 (MAGE family member A9)
- SPAG7 (sperm associated antigen 7)
- MAGEA12 (MAGE family member A12)
- PINX1 (PIN2 (TERF1) interacting telomerase inhibitor 1)
- HLCS (holocarboxylase synthetase)
- SSX3 (SSX family member 3)
- NUP133 (nucleoporin 133)
